# DIMETACRINE

Organism: Homo sapiens
Source: Probes & Drugs

Targets (5):
- ACHE (acetylcholinesterase (Yt blood group)): antagonist
- CYP1A2 (cytochrome P450 family 1 subfamily A member 2): biochemical pActivity 5.3
- CYP2D6 (cytochrome P450 family 2 subfamily D member 6 (gene/pseudogene)): biochemical pActivity 5.4
- KMT2A (lysine methyltransferase 2A): biochemical pActivity 4.55
- PF3D7_1133400: biochemical pActivity 4.55
